Relations of Saccharomyces cerevisiae MMP1 in curated interaction databases, through Pathway Commons

MMP1 interacts with ALG1 (BioGRID) [PMID 16093310].